BL1460 (MAD2L1)
Homo sapiens, Harmonizome dataset NURSA Protein Complexes

Set type: protein complex
Association: protein-protein complex associations by identification of protein in complex recovered using IP-MS
Measurement: protein complex by immuno-precipitation followed by mass spectrometry

Genes (340):
USO1 RNH1 POLR1C ALDOA SH3GL2 CUL2 DDX39A CLINT1 ACTG1 TTC4 TUBB4B GHSR HSPD1 PDCD6IP TUBB2A BAG6 HDLBP NIBAN2 CCDC91 KPNB1 PBK DCTN1 RARS1 TUBB6 TRIM21
UBAP2L NUP93 ADD3 RUVBL2 HSPB1 EFL1 PRDX4 YWHAB RUVBL1 DNAAF5 TRIP13 PSMD4 TPI1 PDCD6 IPO4 STAT1 UBR4 SEC13 EEF2 RFC5 EIF4A2 PPP2R1B CNOT10 MCM7 STAT5B
CCT4 COPS3 HSPA1A WRNIP1 RIN1 FAM161A PSMD7 RIC8A VPS52 XPO5 NACA OTUB1 TUBA4A LRRC40 NFKB2 NDRG1 CDK2 EEF1A2 VPS53 PSMD5 IPO7 PFKL DOCK7 ARHGAP1 IPO9
HSPA6 ACTG2 TRUB1 CCT6A GCN1 PDCD4 TUBB3 PSME3 DYNC1H1 SEC16A KIF11 AIP EFHD2 EIF3L ANXA2 PLIN3 ACTR1B HSPA1L UBE2N UBA1 USP10 WNK1 AP1G1 PHKA2 SNAPC4
FUBP3 XPO1 COPS4 FHL3 APPL1 MYL6 FEN1 CAPZA1 KPNA6 PSMD3 POLR2E GAPDH EIF4A3 HSPA5 CNOT1 HUWE1 DDIT4 SPR MARS1 FAF1 PSMD14 SHC1 CEP120 UBA5 KPNA2
GPS1 GAPVD1 MAP2K1 IARS1 EPRS1 DCTN2 KNSTRN OGDHL CUL5 PRDX1 OSBPL3 KPNA1 CPSF7 DIAPH1 G3BP2 CAD NUCLEOLIN SUGT1 ACTB TAGLN2 DNM2 DNM1L PCBP1 EEF1A1 EIF4G1
DIAPH3 ABHD14B DSG1 EIF3M API5 DYNC1LI1 PAK2 PTBP1 PUM1 TUBAL3 MAGED2 DDX3Y EIF3I G3BP1 TRIM33 MAP2K2 DDB1 C4B PSMC2 CSE1L HSPA1B HAT1 PCBP2 PCMTD1 UCHL5
COPZ1 HSPBP1 PLOD3 FNBP4 BICD2 PDCD10 SMC2 RAB33B CAPG CCT8 BABAM1 CTNND1 EIF2S3 LDHB GMPS UNC45A SYNC IPO8 TUBA3E IGBP1 ACACA TUBA1C ARHGEF1 HSP90B1 RFC2
ATP6V1A GBF1 YWHAG TUBB2B LARS1 TRA2A YWHAE PPP2R1A RPA1 ARHGEF2 SAR1B VTA1 VIM GSDME SAMHD1 CHRAC1 GGA2 CLTC FOXK1 CDC123 OXSR1 CNOT2 ETF1 SKP1 COPG2
FASN ETS2 TUBB7P UBE2Z PDXDC1 TUBB HSP90AA1 TOM1 SSBP3 OTULIN ATXN10 BEGAIN TCP1 GCLM STAT3 DCD DDX5 RPA2 ATXN3 RAB3GAP2 CCT7 HNRNPU ANXA1 DDX19B UBXN7
COASY MAP3K20 CCT2 ATG3 UBQLN2 PSMA5 IPO5 PABPC3 CAPN1 ENO1 PHGDH S100P NDRG3 AHSA1 FN1 PLA2G4A EIF4A1 NCAPG DSP DAB2 TLN1 CLASP1 YWHAZ SCRIB BAG2
PMVK TNPO1 CCT5 ANXA7 EIF3C STIP1 PFKP TRIM28 HSPA8 TKT EIF3E PABPC4 SMC4 EEF1G NUDC NELFCD SH3GLB1 CNOT11 DDX6 KARS1 RANGAP1 TBC1D15 FLII RPLP0 RFC3
DDX3X ARF4 MOB1A EIF3F RUFY1 UBA52 PRDX6 COPG1 SEC31A SSBP4 EIF2S1 TNPO2 IQGAP1 PCMT1 CKAP5 AHNAK HSP90AB1 RFC4 HNRNPK QARS SH3GLB2 FAM114A1 CCT3 PRKAR2A DNPEP
UBE2M TRIP11 ATP6V1H NPM1 RRN3 NES SQSTM1 LDHA SNX2 RRM2 CLASP2 HSPA2 PARP4 NCDN GIT1
